Gene list: CT45A5
Species: Homo sapiens
Database: Harmonizome dataset Pathway Commons Protein-Protein Interactions
Description: cancer/testis antigen family 45, member A5. This gene represents one of a cluster of several similar genes located on the q arm of chromosome X. The genes in this cluster encode members of the cancer/testis (CT) family of antigens, and are distinct from other CT antigens. These antigens are thought to be novel therapeutic targets for human cancers. Alternative splicing results in multiple transcript variants. [provided by RefSeq, Apr 2014] (NCBI Entrez Gene Database, 441521)
Link: http://www.ncbi.nlm.nih.gov/gene/441521
Set type: interacting protein
Association: protein-protein associations from low-throughput or high-throughput protein-protein interaction data
Measurement: association by data aggregation

Genes (3):
- CREB3 (cAMP responsive element binding protein 3)
- S100B (S100 calcium binding protein B)
- SDCBP2 (syndecan binding protein 2)
